Organism: Schizosaccharomyces pombe
Source: Gene Ontology annotations
Aspect: biological process
Evidence codes: EXP inferred from experiment; IBA biological aspect of ancestor

Genes annotated directly (2):
- rcf1 (cytochrome c oxidase subunit Rcf1): involved in, IBA
- shy1 (cytochrome c oxidase assembly protein Shy1): involved in, EXP PMID:39289458

GO term: mitochondrial respirasome assembly
The aggregation, arrangement and bonding together of respiratory enzyme complexes I, III and IV of the mitochondrial inner membrane to form a large supercomplex.
Identifier: GO:0097250
Synonyms: mitochondrial respiratory chain supercomplex assembly; mitochondrial respiratory supercomplex assembly
Parent terms: is a mitochondrion organization; is a mitochondrial respiratory chain complex assembly
